Transcription factor: HNF4G (hepatocyte nuclear factor 4 gamma)
Species: Homo sapiens
Database: ChEA3 tissue library, ovary
Content: genes co-expressed with the factor in samples of this tissue

Co-expressed genes (300):
ANKRD55, MOGAT1, GDPD4, BEST3, GUCY2C, CCDC83, TXNDC2, HTR4, CYP2B7P, GAS2, GOLGA6C, OR51A4, OR51A2, TINAG, ABCC12, MUC13, PLGLB1, SUN5, RP13-210D15.1, GOLGA6A, PDZK1P1, OR4G1P, ACTRT1, CNBD1, TRGV8,
TMC3, CH17-164J11.1, RP11-114F3.2, GOLGA6D, SLC8A3, CCDC172, KRT40, KPRP, NF1P9, CELA3B, PIK3C2G, C9orf57, BPI, CNTNAP3P2, ANKRD18A, DAO, CRISP1, BPIFA4P, IGKV1OR2-2, ADGRG7, OR7A5, ANAPC1P1, FMO4, CTAGE1, SYCP2L,
SSX3, SAMD7, ANKRD20A7P, USH2A, FER1L6, OR8D1, SLC26A3, LRRC37A17P, ZNF705B, OR51H1, EFCAB5, RFX6, GYS2, VWA8, CH17-5A7.1, SMG1P6, SCN11A, GSTA5, KLRC2, CFC1, ANKRD18B, RP11-1223D19.1, GSTA7P, OR4G11P, PLPPR1,
OVCH2, CCDC73, NPIPB9, ADGRE4P, RAD21L1, SPDYE7P, BMS1P16, TG, CPA6, OR51G1, OR8G5, CTB-134H23.2, CDH12P2, CLCN1, UBE2Q2P1, LIPM, MROH3P, RP11-526D8.7, INTS4P2, DNAH5, CTD-2132H18.5, OR8B12, CCDC175, RP11-119D9.4, IL36B,
PDE6C, GPRC6A, OR4K8P, ZNF705EP, RP11-137P24.5, RP11-632K20.2, CABS1, BMS1P3, ERVV-1, TARDBPP2, TMPRSS11F, SLC10A5, PP2D1, KIR3DL2, OR2W1, TRGJ1, TRGJ2, RP11-213G2.3, OR2T7, LALBA, CFAP141, BCAS1, ANKRD20A3P, WASHC2C, TRIM64C,
OR52E2, OR6K6, DEFB109B, GABRR3, CR1L, OR10A5, CC2D2B, ZNF733P, CDH17, OR56B1, PRAMEF10, OR4F4, TRIM51CP, UGT2B11, OR4K11P, OR4H12P, OR2M2, OR4F21, NME9, ADAD1, ZNF705CP, OR2M4, OR51T1, OR8A1, DEFB121,
BTG4, ENTHD1, CTD-3187F8.12, ANKRD30BP1, PRAMEF6, KRTAP20-3, CPO, SLC25A31, KRTAP25-1, OVOS2P, UOX, RGPD6, OR6C4, DEFB115, DEFB104B, OR6C3, GTF2IP3, ABCC11, OR2M3, OR12D1, UGT2B28, SLC22A24, OR2L5, SSU72L3, NHLH2,
NUP210L, OR10J3, UGT2B27P, LPA, OR2AK2, LRRC72, CCDC196, OR4K15, PTPN20CP, GSTA6P, RP11-163O19.10, DEFB108B, KIR3DL1, AC079395.1, IFNA10, UBTFL5, OR10H4, OR4C13, IL9, SLC15A5, OR52J3, RP13-157F18.2, OR2T4, ZC2HC1B, BPIFC,
DNASE2B, DEFB108A, OR2L2, CXorf51B, DDX4, OR51K1P, ZNG1E, DEFB107B, SPDYE4, TCP11X2, TRIM53CP, TSBP1, PLCZ1, CH17-264B6.4, POTEB, DEFB104A, OR4G2P, DEFB106B, PRAMEF4, OR2T1, BP-21264C1.1, PRAMEF22, OR2T2, KRTAP21-1, TPTE2P1,
OR52I2, RP11-754I20.3, TCP11X3P, DGAT2L6, KIR3DP1, HYDIN, ADH5P4, TPTE2P3, CYLC1, OR1L1, OR1L4, SPDYE22P, OR4K13, FRMPD2B, OR56B2, PRAMEF31P, RSPO2, CCNYL3, DEFB108D, RP11-404J24.1, TPTE2, TRIM43B, INTS4P1, TOPAZ1, BPIFB6,
RP11-313I2.7, OR52E5, RIT2, ACCSL, RP11-1396O13.14, AC104389.32, RP3-401D24.1, TRGJP2, OR52E6, YIPF7, OR6C75, GPR139, OR2T6, SPANXN4, NF1P2, ZP2, LACRT, DEFB119, SLC26A5, TCP11X1, BMX, GPX5, OR56B4, CASP5, IL22,
CH17-262O2.2, OR10Z1, RP11-440D17.1, ZNF658B, SPDYE15, LGALS16, IFNA4, RP11-652G5.2, OR51B6, MYO1H, RP11-419L20.2, OR56A5, PPIAL4E, UGT2B24P, SLFN14, ADAM7, PRAMEF25, NBPF6, FABP12, OR52A5, OR6Y1, FABP9, OR10T2, SPINT4, WFDC9
